GO term: limbic system development
Species: Homo sapiens
Database: Gene Ontology annotations
Description: The progression of the limbic system over time from its initial formation until its mature state. The limbic system is a collection of structures in the brain involved in emotion, motivation and emotional aspects of memory.
Identifier: GO:0021761
Parent terms: is a system development; is a animal gross anatomical part developmental process; part of forebrain development
Child terms with annotated genes: amygdala development (1); hippocampus development (50); mammillary body development (1); orbitofrontal cortex development (2); hypothalamus development (21)
Aspect: biological process
Evidence codes: IEP expression pattern

Genes annotated directly (1):
- CNTNAP2 (contactin associated protein 2): involved in, IEP PMID:18179895

Further genes annotated to more specific terms (67):
ATP1A2, ATP2B4, BBS2, BBS4, BLOC1S6, CASP3, CDK6, CFL1, CTNNB1, DRD2, EIF2B5, EPHA5, EZH1, EZH2, FEZ1, FGF13, FGFR2, FOXB1, FXR1, FXR2, GRIN3A, GSK3B, HAP1, HTR5A, KCNA1,
KDM6B, KIF14, KIRREL3, LRP8, MDK, MFSD2A, MKKS, NCOA1, NDNF, NEFL, NEUROD1, NKX2-1, NKX2-6, NR0B1, NRP1, NRP2, OGDH, PAFAH1B1, PHLPP2, PLXNA1, PLXNA3, PPP1R9B, PRDM13, PROX1, PTEN,
RAB3GAP1, RARA, RELN, SCT, SEMA3E, SEMA6B, SLC32A1, SOX3, SRD5A1, SRD5A2, TMEM108, TSKU, TUBA1A, UQCRQ, XRN2, ZIC1, ZIC3
